syntaxin binding (GO:0019905)
Danio rerio, FishEnrichr library GO Molecular Function 2018

Set type: genes annotated to a Gene Ontology molecular function

Genes (53):
sytl2a, sytl5, napbb, napba, syt10, stxbp5a, si:ch211-266g18, llgl2, sytl2b, unc13c, napab, napgb, syt3, syt4, syt5a, syt16, syt1b, syt13, stxbp5b, syt7a, sytl3, syt15, syt8, napaa, zgc:101731,
llgl1, syt14a, snap29, syt17, snap23, sytl1, snap47, syt6a, si:dkey-110c1, napga, syt5b, syt14b, syt2a, syt6b, syt11b, cplx2a, syt1a, sytl4, LOC563082, syt9b, snap25b, vps54, stxbp5l, snap25a, vps52,
syt11a, syt7b, syt9a
